GO term: UDP-glucose transmembrane transport into endoplasmic reticulum
Species: Candidozyma auris
Database: Gene Ontology annotations
Description: The directed movement of UDP-glucose from cytosol to endoplasmic reticulum.
Identifier: GO:0120112
Parent terms: is a UDP-glucose transmembrane transport; is a cytosol to endoplasmic reticulum transport
Aspect: biological process
Evidence codes: IEA electronic annotation

Genes annotated directly (1):
- B9J08_004745: acts upstream of or within, IEA
